MP0001533 abnormal skeleton physiology
Mus musculus, Enrichr library MGI Mammalian Phenotype Level 3

Set type: genes associated with a phenotype

Genes (383):
Runx2, Mtv7, HLB324B, Itgb1, SBSE, Clec2d, Cd69, Bmch2, Mstn, Esr1, Ddr1, Errfi1, Sparc, P2rx7, Lta, Fembrs5, pma, Pik3cg, Enpp1, Trip11, Bmpr1a, Mmp9, Slc27a4, Ebf1, Fgf23,
Itgb3, Fmgty13, Cia40, Per1, Cia2, Tnfsf10, Arsb, Bmch5, Selp, Stat1, Tcirg1, Runx1, Syvn1, Fbtq5, Bmd13, Cnmd, Fbtq8, Grem1, Sin3b, Cthrc1, Fpr2, Apobec2, Itgb2, Ifngr1, Ptprc,
Pparg, Alox5ap, Ptch1, Slc39a13, Syk, Pgia15, Ctnnb1, Satb2, Wnt9a, Hivep3, Cdkn1a, Lmna, Bmch7, Tob2, Pdcd1, Bmd5, Pth1r, Scx, Thra, n-TUtca2, Crtap, F2rl1, Hc, Tacr1, Pik3cd,
Flnb, Il1b, Pgis1, Hspb2, Nell1, Limd1, Adam8, Glrb, Mapk11, Cia5c, AOL, Rag1, Meox2, Lpin1, Ift88, Ffar2, Fosl1, Casr, Irf1, Fbn1, Fmgty9, Igf1r, Bmch1, Atf4, Ndst2,
Tia1, Pfn1, Pkd1, Plekho1, Pthlh, Axl, Bmch3, Fbtq4, Gpr55, Adam17, Cia32, Junb, Sox9, Comp, Lctlp1, Npr3, Bglap, Cia34, Mitf, Ddr2, Ptpn6, Ltbp3, Camk4, Ppargc1b, Glg1,
C3, Fgr, Cia7, Gba1, Gc, Cyp27b1, Mepe, Itgb7, Hs2st1, Fembrs6, Spp1, Sod3, Gprc6a, Cd1d1, Ager, Hspg2, Gja1, Il1r1, Cia35, Fgfr1, Fmgty5, Ank, Irak3, Cxcr2, Creb3l1, Terc,
Secia6, Mmp3, Bmch4, Dusp1, Gsn, Cst5, HLB330, Pgia25, AI848100, Il1rn, Ihh, Fmtq3, Ndufaf1, Ccr2, Ctss, Fbtq2, Sox5, Il17a, Ebf2, Secia5, Fgfr3, Acan, Atp6v0d2, Pgis2, HLB328,
Nog, Ccn2, Chuk, Cia31, Col11a1, Cia5b, Ibsp, Calcr, Mir140, Gli3, hl, Prlr, Src, Tpsab1, Cebpe, Col1a1, Dkk2, Fembrs1, Traf6, FPW, Col7a1, Eae2, Gulo, Il10, Galc,
917M, Wdr1, Rps6ka3, Zfp36, Secia4, Id4, Apoe, Fembrs2, Twsg1, Cyp19a1, Prkaca, Acp5, Cryab, Khdrbs1, Ctsl, Clcn7, Pex7, Myog, Nbr1, Tnfaip3, Cav1, Pcolce, Bmal1, Csf1r, Sh3bp2,
Socs3, Apc, Nos3, Alpl, Fembrs3, Nr1h2, Il6st, Htr1b, Fasl, Cia36, Tnfrsf11a, Npy2r, Fembrs4, Col9a1, Ctsk, Mmp13, Col14a1, Tnf, Fbn2, Fmod, Hoxc10, Bmd7, Cia26, Secia1, Pkdcc,
Plau, Col2a1, Mbtps1, Lrp5, Esr2, Eif2ak3, Tlr4, Pgia13, Sharpin, Fbtq3, Lctlp2, Bak1, Il17f, Ptgs1, Papss2, Ltb4r2, Secia2, Zap70, Wwox, Axin2, Plat, Pgia8, Gab2, Ccn3, Dcstamp,
Matn3, Gsk3b, Prg4, Bmd8, Nr3c1, Pgia14, Uros, Cd14, Cfp, Klf10, Ltb4r1, Fosl2, Plcg2, Phex, Tnfrsf11b, Neil1, Naca, Fcer1g, Prkar1a, Gpr68, Cd44, Tcra-J, Sp7, Slc34a1, Pecam1,
Adamts5, Dnase2a, Cebpb, Secia8, Smad2, Smad3, Thrb, Bgn, Bmd16, Pgia9, Sqstm1, Sost, Egr2, Ptgs2, Fmgty14, Ptger4, Irs1, Bmd39, Kitl, Hif1a, Nos2, Lif, Tyk2, Was, Ncoa1,
Nfix, Bmch6, Lgals9, Nfkbib, Dlx5, Tnfsf13, Ostm1, Bglap2, Ptpre, FRG, Cia37, Iapp, Cia38, Ror2, Casp3, Hyal1, Zmpste24, Cxcr4, Cd200, Hcst, Tnfrsf1a, Nos1, Igf1sl1, Secia7, Smpd3,
Mmp14, Calca, Tyrobp, Ly6a, Atp7a, Stk3, Dusp2, Cfb, Glce, Fcgr1, Adrb2, Vdr, Fmgty7, Smurf1, Fbtq6, Tbx22, Slc20a1, Fmgty12, Acp2, Ptpn3, Secia3, Fgfr2, Farp2, Esrra, Ctla4,
Col1a2, Clec5a, Gna11, Pstpip2, Lrp2, Ksr1, Cnn1
